Organism: Homo sapiens
Source: ChIP-Atlas target genes
Method: ChIP-seq peaks within 1 kb of the transcription start site, averaged over public experiments; at most 1,000 genes are listed

Genes ranked by mean peak score (1000):
LZTFL1, RXRA, MAP1LC3B2, HES4, MSMO1, SREBF2, SQLE, HMGCS1, POMP, FDPS, FAM107B, HMGCR, TMEM87A, GANC, TMX3, CCDC102B, FDFT1, MVD, CYP1B1, HRH1, HES1, FRMD6, MCC, MTMR1, PI3,
TM4SF19, HSD17B7, BIRC3, FGF1, DAPP1, MTRNR2L8, ACSL3, EGFR, SH3TC2, GJB5, LEKR1, SACK1A, TRAK1, CD59, TRIM56, CAP1, PTK2, NOCT, MBOAT2, MAP3K9, INSIG1, MRPS24, SERPINB13, ANXA8, IDI1,
GRHL3, SERPINB7, EIF5A2, ATP2B4, LAMA3, OR9A4, KRTAP4-6, CD247, FUNDC2, IL1B, RAB27B, CYP51A1, DSP, RFFL, FXYD2, POLR1F, POLG, DOCK9, LSM14B, OR10AC1, ACTBL2, MSANTD3, DSTN, BFSP1, JUP,
NOD2, KRTAP2-4, MYOF, SLPI, GSN, KCNMA1, MLH1, EPM2AIP1, SLC25A45, CEACAM19, ANXA8L1, CD14, TRIM29, ADGRF4, PPFIBP2, ZNF101, OPA3, TAGLN2, VCP, SOD2, ACAT2, TMEM40, PTHLH, CNTN1, CD82,
SRI, TUFT1, ADGRL2, MFAP2, LY6K, RCOR1, SUGT1, CLCF1, DSC3, NCKAP1, NACA, TMEM265, DZIP1L, MVK, GPR39, DDX39B, LTBR, NNMT, ISG20, TRIM34, KRT17, C11orf91, SYT8, FKTN, CNOT10,
DAW1, HR, AGTRAP, NPIPB11, SC5D, HES5, S100A2, PTCHD4, TXNL4A, RBFA, SLC50A1, IL16, DUT, HDAC9, AMOTL2, ETS1, DUS4L-BCAP29, DUS4L, COG5, OSMR, C1orf226, UGT1A6, SPAAR, TMCC1, TLE1,
TES, CSF2, SP110, C4orf54, PRSS22, SMAD3, GNAI1, RNF43, TAF6L, DSG3, H2AX, LMNA, SLC7A5, GNAI2, ZBTB38, NAPG, HSPA4L, ERCC1, RICTOR, KRT6A, ITPKC, COQ8B, SPRED2, TRIB1, STK3,
NPTN, CAV1, PMEPA1, TTLL5, ERG28, MTRNR2L2, S100A3, IL7R, ACADVL, IFI16, DNAH7, ALDH3B2, FJX1, PLEKHF1, HSD17B12, RAP2A, TMIE, NAB1, ALS2CL, ZBED2, TACC2, SEMA4B, GATAD2A, PPP5D1P, LIMS1,
HEY2, CALM3, SYT5, DST, RBBP8NL, TYSND1, KAT8, ZBTB18, UCHL5, RO60, KRT75, FGL1, ACOT7, NEDD4, MCTP1, MTRF1L, DOLPP1, STARD4, FASN, SLC52A3, RIN2, ADAP1, KRT14, DDR1, CRYM,
TOP6BL, SUN1, CSNK1E, AVPI1, FKBP5, CD55, FAM25G, FAM25C, GNAL, S1PR2, JPH2, SGMS2, DENND2C, SERPINE1, CLEC9A, EMP1, PDZK1, RGP1, GBA2, OSBPL3, HEBP2, TTC39C, TNFAIP1, SPATA12, NFKBIA,
IFT20, S100A16, MTSS2, KPNA7, NPC1, DHRS3, RAB7B, CUTA, CALCR, CAPN2, IGSF9, RTF2, PTER, KLC1, METRN, RP1L1, SYNPO, ANKRD1, ALOXE3, PYURF, PIGY, HERC3, S100A12, KRTAP2-3, NEBL,
TMEM217, TBC1D22B, NGDN, FERMT1, PRIM2, CPA4, KIFC3, RHOBTB2, PLEKHG1, NFE2L2, GBA1, UQCRC2, TSKU, ADK, P4HB, CHD1, NEK8, ID1, LGALSL, RBPJ, STING1, ANKRD50, YBX3, PTPN1, A2ML1,
ZNF155, SRPK2, ARRDC4, AKAP13, SNX25, HMOX2, ANKRD22, SLC46A3, ACTL6A, NDE1, COPS4, DHCR7, PLEC, NBEAL2, IQCF1, ADGRG6, ANKRD2, CFAP36, ABL2, MACC1, BCAT1, P2RX7, TASP1, METTL13, NCEH1,
PHLDA2, KLK10, PSAT1, KLHL4, PAK1, KAZN, ACSS2, LOC112694756, IL1RN, DENND3, THOC1, SEC31A, NDST1, ZFAND5, CAV2, CDK6, VGLL4, KCTD11, UBFD1, SLBP, EARS2, ITPRIP, TRIM5, THAP9, KRT6B,
TMC4, LSS, BNIP3L, ETV3, ALOX5AP, LDAF1, DNAH3, NOLC1, GFOD1, EVPLL, COMT, PANK3, SEPTIN9, SOS2, KANK1, TLN2, PPP6R1, FLOT1, DAGLB, SLC9A8, CRLS1, NAMPT, MIDEAS, CNOT1, POLD4,
LAMB3, CCK, ATF3, AP5S1, VTCN1, RDH13, RARA, PKP2, BCL9L, SNRPE, PRR15, UBE2R2, GPR161, C3orf52, BCL2A1, OTUD1, RPS6KA4, RAPGEF5, LIMA1, LAMC2, TET3, RNF224, CSTA, CADM3, PARP4,
IGF2BP2, RILPL1, AP3M2, TIGD2, CTNNAL1, MAP2K3, SERPINB5, PLS3, GPRC5A, CCR7, GPSM3, EIF3C, INPP4B, SPOP, KCNAB2, MEF2C, SHISAL1, NOTCH1, SPRY4, SLC1A5, NR1D1, EFNA1, NIBAN3, ILF2, TM4SF20,
PSORS1C1, HTR3A, ZYX, FAM131B, CLSTN1, SLC43A3, PHLDA3, NFX1, IL38, CLTB, C20orf141, SHQ1, SCEL, ANTKMT, ALDOA, CFLAR, ANKDD1B, ROBO4, PLEKHG6, F11R, GTPBP1, MET, DSG2, ANXA11, TNIP1,
MC1R, BHLHE40, DUSP6, C15orf62, GPRC5C, SSX2IP, RARG, EIF4E, PHLDB2, HPSE, SLC44A2, TM4SF1, RAP2B, ENKUR, KIF21A, SULT1A4, SULT1A3, PPP1R18, KRT80, POM121, PGLYRP4, TPT1, NPIPB13, WDR74, NIBAN2,
MICALL1, MDM4, KLK9, ITGB1, TGIF1, PADI1, ZNF668, RIPK4, NKIRAS1, GADD45B, PARP2, SH2B2, ERLN, TXNRD1, SCD, KSR1, ZNF550, STX16, TBC1D22A, ITPK1, DHRS9, CPNE8, TANK, PRRC2B, HAS3,
ARID2, SSBP2, PTGES, GRHL2, FAM81A, NDUFA12, TBL1X, THAP10, PRNP, LRRC49, YJU2B, GSK3B, ZNF449, SLC33A1, ANXA2, LRRFIP1, ADORA2A, TGFA, LOC388282, MT2A, MAPRE2, CDK17, SRP68, AHNAK, SNCG,
PTPN12, BDKRB1, ARID4A, MAL2, MT1X, MREG, LDLR, ABCB4, BLCAP, FETUB, DTNA, PAK6, KRT16, SQOR, NABP1, TMEM52B, TEX2, OLR1, CD2BP2, EPHA2, USPL1, HMGB1, TMEM97, TMEM65, SLC7A6,
LCE3D, MNS1, SPNS1, NUF2, IRF1, GUCA1C, DHCR24, CYB5B, STRA6, KPNA4, TADA2B, CFAP184, ATF6, RAB38, NIPAL3, ANK3, PTPRH, ZBED11, PTGER4, TYW3, SYBU, CRYZ, ING3, UNC13D, PALS1,
TTC6, MPZL2, IGFL2, FOXA1, ZFP57, PXN, MGAT1, ARL14, SIRT4, RNF168, NSFL1C, KCNJ16, RAB5B, PISD, SMAD7, UNKL, SPINK6, S100A7, RCOR3, UBE2T, SECTM1, EIF2S3, MDM2, TFPI, AURKAIP1,
PPP1R14B, POLR2J3, MAP3K7CL, GBP6, ARSG, SVIL, LYPD1, CLDN7, ZNF687, POLR3F, LSMEM1, DZANK1, SMARCD2, IKBKE, PKP3, RPRD1A, CASP1, APC2, VWA7, MAPK8, LOC100129484, MATCAP2, IP6K2, ANLN, NOC4L,
DDX51, PSMF1, ZFP1, SMG9, PSEN1, PRC1, PLEKHG4, PDZD9, IFRD1, EFNB1, COL17A1, EGR1, DENND6A, CCN3, AKR1C1, IL6R, EIF4ENIF1, TMEM95, NAT10, TPR, PIP4P1, ODR4, F2RL1, SPAG9, SH3BP4,
C4orf36, AKR1B10, ZC3H15, KDSR, EPRS1, MMP1, KCTD1, ATP5MJ, AGAP11, TSSC4, RAB5IF, RPS29, NFYB, DIMT1, UBE2J2, ZBTB45, TMOD3, SURF6, CUEDC1, TICRR, H4C15, H4C14, S100A9, PRKAG2, GLI2,
ODAD1, STX6, LGALS9, IVL, MGST2, CCNL1, SETD5, ZC3H10, BMF, TANC1, SEC16B, LOC102723360, NR2F6, CLEC2B, KIF18B, CDC42SE1, UBAP2, SPRR1B, SLC4A2, SLC71A1, CORO1C, RASA3, PPP6R3, PPP4R3B, MAP4K1,
HSPA9, HOXC11, EIF3K, CD276, PTP4A1, CCDC88A, TFAP2A, PPIH, DDN, CREG2, TMEM186, CACUL1, SNAP47, SNAP29, RASA2, RAD52, PI4KA, RNF223, PHKG2, DDX59, CSNK1G2, FLOT2, NRL, DCAF11, ACACA,
ZC2HC1C, MRI1, ACYP1, SFN, LOC100996750, KRTAP4-7, DNASE1L1, POLDIP3, LRRN4, ITGBL1, BRD2, LAMC1, LRATD2, IP6K1, DHX8, TACSTD2, PGGHG, NUTF2, CENPT, BDKRB2, RAB11FIP3, NIPAL1, MGAT5B, GLIPR1, GABARAPL1,
EIF4EBP1, DSC2, CNGA1, CDK5RAP3, RIMKLB, PRXL2C, KRTAP4-9, FAM156B, FAM156A, TBCE, STAT3, PTEN, KLLN, YWHAZ, USP32, TBL1XR1, LOC101928764, ICAM2, CTSC, BHLHE41, TREX1, STK40, PLXNA2, MID1, DBI,
C2orf76, DCLRE1C, FOSL1, B3GAT3, DNAJB2, C3, PROCR, ANXA3, KRAS, CAMSAP2, TPRA1, RPL24, SYTL2, NLRX1, HMHB1, MTHFR, LIMCH1, CLCN6, WBP1L, PUM1, BCL3, TTC9C, MAZ, HNRNPUL2, HSPB3,
EIF2B5, MBNL2, EPHX3, SNX12, SFT2D3, NFAT5, CYBC1, MPND, LGMN, IL21R, CWC25, TGM5, C12orf57, ANKRD40, USP38, SLC45A4, SBSN, LCN10, TRIP4, TCERG1, S100A11, IPO4, HEY1, ZNRF2, ZNF318,
CDK5RAP1, TRIM6-TRIM34, TRIM6, TIMP1, PICALM, CD47, SMG8, SLC39A2, PLEKHG5, GPN3, FAM216A, C1orf174, TMCC2, TJP2, SAP30BP, RECQL5, PITX1, GSDMC, C1QTNF6, TMEM222, MAPK1IP1L, SYT16, RHEBL1, ITGB2, EBP,
TMPRSS4, INO80C, GPR137, EIF2D, DACT2, TUBB6, PAM, DEPTOR, ATP5F1E, UBE2Z, ERO1A, MDFI, L3HYPDH, GPN1, FKBP9, CORO2B, CCDC121, BTBD10, SSBP1, NHERF1, SCRIB, HLA-DOB, EFHC1, EBPL, BZW2,
UBALD2, PPM1A, ATP10D, SUSD1, MTF2, EHF, UNK, SRGAP2, RAET1E, KMT2A, FGFRL1, RUMY1, DCLRE1B, BTBD1, AP4B1, SH2D5, BAIAP2, TGFBR2, TAPBPL, SYTL1, PLK1, KIAA0040, KIF2C, GTF2H2C, GTF2H2,
PDCL3, HABP4, BORCS7, ATP8B1, ASB1, SLC3A2, ALPP, ZNF341, UBE2C, BCL10, ISYNA1, B3GALT4, IGFL4, B4GALT2, SRRT, KIFC1, EPGN, BMI1, TMPRSS11F, SELENOH, MORC4, ARFGAP2, RUNX1, REEP4, IL20RB,
HDAC7, GRB7, ADAR, TBC1D13, PSMD9, PKP1, MS4A1, KLHL18, KIF9, HPD, WFDC6, UBTD1, NOB1, MMS19, HMGA1, DRG2, TRIM16L, TMBIM1, KIAA0319, USP28, NSDHL, GZF1, DSE, CXCL8, CETN2,
SUCLA2, PALD1, HAX1, ANXA4, SLC44A1, SCAND1, MAFF, B3GALNT2, SNUPN, RNF19A, RASAL2, ALKBH2, ACLY, FAM227B, DTWD1, ABCB10, TIMM44, NTMT1, ST3GAL4, SMAGP, KDM1A, INTS1, GOLGB1, YOD1, TIMM10B,
PFKFB2, ARFIP2, ARAP2, ALDH4A1, ZMAT2, COL12A1, CMTR2, TMEM94, MED31, FAM25A, C17orf100, ASF1B, TUBAL3, TFRC, SYT12, AAK1, TUFM, TRIM37, TMED5, STAT1, SH2B1, OVOL2, CCDC18, ADGRG1, MLLT10

Factor: MAML1 (mastermind like transcriptional coactivator 1)
